Organism: Mus musculus
Source: Enrichr library MGI Mammalian Phenotype Level 4 2024
Set type: genes associated with a phenotype
Resource: http://www.informatics.jax.org/

Genes (31):
- Acvr1 (activin A receptor, type 1)
- Amn (amnionless)
- Arhgef7 (Rho guanine nucleotide exchange factor)
- Axin2 (axin 2)
- Crb2 (crumbs family member 2)
- Dact1 (dishevelled-binding antagonist of beta-catenin 1)
- Epb41l5 (erythrocyte membrane protein band 4.1 like 5)
- Fgf8 (fibroblast growth factor 8)
- Fgfr1 (fibroblast growth factor receptor 1)
- Hhex (hematopoietically expressed homeobox)
- Hira (histone cell cycle regulator)
- Ldb1 (LIM domain binding 1)
- Lefty2 (left-right determination factor 2)
- Map4k4 (mitogen-activated protein kinase kinase kinase kinase 4)
- Mesp1 (mesoderm posterior 1)
- Mixl1 (Mix paired-like homeobox)
- Nckap1 (NCK-associated protein 1)
- Nodal (nodal growth differentiation factor)
- Nr6a1 (nuclear receptor subfamily 6, group A, member 1)
- Nsd1 (nuclear receptor-binding SET-domain protein 1)
- Nup133 (nucleoporin 133)
- Plpp3 (phospholipid phosphatase 3)
- Prkar1a (protein kinase, cAMP dependent regulatory, type I, alpha)
- Rbm14 (RNA binding motif protein 14)
- Rps6ka6 (ribosomal protein S6 kinase A6)
- Strip1 (striatin interacting protein 1)
- Supt20 (SPT20 SAGA complex component)
- Ugdh (UDP-glucose dehydrogenase)
- Vangl2 (VANGL planar cell polarity 2)
- Zbtb17 (zinc finger and BTB domain containing 17)
- Zic3 (zinc finger protein of the cerebellum 3)

Set: Abnormal Primitive Streak Morphology MP:0002231
